Organism: Saccharomyces cerevisiae S288C
Source: Alliance of Genome Resources disease annotations
Evidence codes: IEA electronic annotation

Associated genes (1):
- SWA2 (auxilin-like protein SWA2): implicated via orthology, IEA based on DNAJC6 (Hsa)

Disease: Parkinson's disease 19A
An early-onset Parkinson's diseas that has material basis in homozygous mutation in the DNAJC6 gene on chromosome 1p31.
Identifier: DOID:0060891
Synonyms: juvenile onset Parkinson's disease 19A; juvenile onset Parkinson disease 19A; PARK19A; Parkinson's disease 19, juvenile-onset; Parkinson disease 19, juvenile-onset
Parent terms: is a autosomal recessive disease; is a early-onset Parkinson's disease
